Compound: C-Naphthalen-1-yl-methylamine
Species: Homo sapiens
Database: Probes & Drugs

Targets (4):
- ADRA2A (adrenoceptor alpha 2A): biochemical pActivity 5.8
- ADRA2B (adrenoceptor alpha 2B): biochemical pActivity 5.8
- ADRA2C (adrenoceptor alpha 2C): biochemical pActivity 5.8
- PNMT (phenylethanolamine N-methyltransferase): biochemical pActivity 5.33
